# organ

Organism: Mus musculus
Source: Alliance of Genome Resources curated wild-type expression
Aspect: anatomical structure
Further genes annotated only to more specific terms: 14726

Genes expressed here (84):
- Rpain (RPA interacting protein): (TS28, RT-PCR)
- Clpx (caseinolytic mitochondrial matrix peptidase chaperone subunit): (TS28, RT-PCR)
- Suv39h1 (suppressor of variegation 3-9 1): (TS20, RNA in situ) PMID:10202156
- Mcrs1 (microspherule protein 1): (TS28, RT-PCR)
- Dbr1 (debranching RNA lariats 1): (TS28, RT-PCR)
- Mrpl44 (mitochondrial ribosomal protein L44): (TS28, RT-PCR)
- Ap2s1 (adaptor-related protein complex 2, sigma 1 subunit): (TS28, RT-PCR)
- Mrm3 (mitochondrial rRNA methyltransferase 3): (TS28, RT-PCR)
- Tubgcp4 (tubulin, gamma complex component 4): (TS28, RT-PCR)
- Zc3h4 (zinc finger CCCH-type containing 4): (TS28, RT-PCR)
- B4gat1 (beta-1,4-glucuronyltransferase 1): (TS28, RT-PCR)
- Mrpl22 (mitochondrial ribosomal protein L22): (TS28, RT-PCR)
- Ppp1r35 (protein phosphatase 1, regulatory subunit 35): (TS28, RT-PCR); (TS28, RT-PCR) PMID:32628936
- Igf2r (insulin-like growth factor 2 receptor): (TS28, RT-PCR) PMID:25918552
- Slc22a3 (solute carrier family 22 (organic cation transporter), member 3): (TS28, RT-PCR) PMID:25918552
- Mepce (methylphosphate capping enzyme): (TS28, RT-PCR)
- Slc22a2 (solute carrier family 22 (organic cation transporter), member 2): (TS28, RT-PCR) PMID:25918552
- Wdr83 (WD repeat domain containing 83): (TS20, immunohistochemistry) PMID:37509073
- Exoc2 (exocyst complex component 2): (TS28, RT-PCR)
- Cdin1 (CDAN1 interacting nuclease 1): (TS28, RT-PCR)
- Mrps25 (mitochondrial ribosomal protein S25): (TS28, RT-PCR)
- Ccdc59 (coiled-coil domain containing 59): (TS28, RT-PCR)
- Sdhaf2 (succinate dehydrogenase complex assembly factor 2): (TS28, RT-PCR)
- Mrps22 (mitochondrial ribosomal protein S22): (TS28, RT-PCR)
- Aasdhppt (aminoadipate-semialdehyde dehydrogenase-phosphopantetheinyl transferase): (TS28, RT-PCR)
- Polr1a (polymerase (RNA) I polypeptide A): (TS28, RT-PCR)
- Ylpm1 (YLP motif containing 1): (TS28, RT-PCR)
- Dnaaf2 (dynein, axonemal assembly factor 2): (TS28, RT-PCR)
- Timm22 (translocase of inner mitochondrial membrane 22): (TS28, RT-PCR)
- Washc4 (WASH complex subunit 4): (TS28, RT-PCR)
- Timp2 (tissue inhibitor of metalloproteinase 2): (TS28, northern) PMID:9325265
- Casc3 (exon junction complex subunit): (TS28, RT-PCR)
- Isca1 (iron-sulfur cluster assembly 1): (TS28, RT-PCR)
- Snapc2 (small nuclear RNA activating complex, polypeptide 2): (TS28, RT-PCR)
- Trit1 (tRNA isopentenyltransferase 1): (TS28, RT-PCR)
- Prpf4b (pre-mRNA processing factor 4B): (TS28, RT-PCR)
- Dctn6 (dynactin 6): (TS28, RT-PCR)
- Mmp14 (matrix metallopeptidase 14 (membrane-inserted)): (TS28, northern) PMID:9325265
- Sptssa (serine palmitoyltransferase, small subunit A): (TS28, RT-PCR)
- Mas1 (MAS1 proto-oncogene, G protein-coupled receptor): (TS28, RT-PCR) PMID:25918552
- Alg14 (asparagine-linked glycosylation 14): (TS28, RT-PCR)
- Ndufs8 (NADH:ubiquinone oxidoreductase core subunit S8): (TS28, RT-PCR)
- Riok1 (RIO kinase 1): (TS28, RT-PCR)
- Plg (plasminogen): (TS28, RT-PCR) PMID:25918552
- Ska2 (spindle and kinetochore associated complex subunit 2): (TS28, RT-PCR)
- Polr1d (polymerase (RNA) I polypeptide D): (TS28, RT-PCR)
- Pmpcb (peptidase (mitochondrial processing) beta): (TS28, RT-PCR)
- Ndufa9 (NADH:ubiquinone oxidoreductase subunit A9): (TS28, RT-PCR)
- Dolk (dolichol kinase): (TS28, RT-PCR)
- Mars2 (methionine-tRNA synthetase 2 (mitochondrial)): (TS28, RT-PCR)
- Spp1 (secreted phosphoprotein 1): (TS24, immunohistochemistry) PMID:40544540
- Cenpo (centromere protein O): (TS28, RT-PCR)
- Ranbp2 (RAN binding protein 2): (TS28, RT-PCR)
- Slc22a1 (solute carrier family 22 (organic cation transporter), member 1): (TS28, RT-PCR) PMID:25918552
- Rab11a (RAB11A, member RAS oncogene family): (TS28, RT-PCR)
- Glrx3 (glutaredoxin 3): (TS28, RT-PCR)
- Orc6 (origin recognition complex, subunit 6): (TS28, RT-PCR)
- Nars2 (asparaginyl-tRNA synthetase 2 (mitochondrial)(putative)): (TS28, RT-PCR)
- Ipo11 (importin 11): (TS28, RT-PCR)
- Mrpl3 (mitochondrial ribosomal protein L3): (TS28, RT-PCR)
- Fastkd5 (FAST kinase domains 5): (TS28, RT-PCR)
- Bcs1l (BCS1 homolog, ubiquinol-cytochrome c reductase complex chaperone): (TS28, RT-PCR)
- Hlcs (holocarboxylase synthetase (biotin- [propriony-Coenzyme A-carboxylase (ATP-hydrolysing)] ligase)): (TS28, RT-PCR)
- Atp2b1 (ATPase, Ca++ transporting, plasma membrane 1): (TS28, RT-PCR)
- Mrps18c (mitochondrial ribosomal protein S18C): (TS28, RT-PCR)
- Tmx2 (thioredoxin-related transmembrane protein 2): (TS28, RT-PCR)
- Cep164 (centrosomal protein 164): (TS17, knock-in reporter) PMID:31990917; (TS15, knock-in reporter) PMID:31990917
- Zwint (ZW10 interactor): (TS28, RT-PCR)
- Ube2m (ubiquitin-conjugating enzyme E2M): (TS28, RT-PCR)
- Airn (antisense Igf2r RNA): (TS28, RT-PCR) PMID:25918552
- Sars1 (seryl-tRNA synthetase 1): (TS28, RT-PCR)
- Actr8 (ARP8 actin-related protein 8): (TS28, RT-PCR)
- Tpk1 (thiamine pyrophosphokinase): (TS28, RT-PCR)
- Prim1 (DNA primase, p49 subunit): (TS28, RT-PCR)
- 4933427D14Rik (RIKEN cDNA 4933427D14 gene): (TS28, RT-PCR)
- Zfp407 (zinc finger protein 407): (TS28, RT-PCR)
- Rbbp4 (retinoblastoma binding protein 4, chromatin remodeling factor): (TS28, RT-PCR)
- Strn3 (striatin, calmodulin binding protein 3): (TS28, RT-PCR)
- Elof1 (ELF1 homolog, elongation factor 1): (TS28, RT-PCR)
- Med20 (mediator complex subunit 20): (TS28, RT-PCR)
- Borcs6 (BLOC-1 related complex subunit 6): (TS28, RT-PCR)
- Ddx59 (DEAD box helicase 59): (TS28, RT-PCR)
- Pold2 (polymerase (DNA directed), delta 2, regulatory subunit): (TS28, RT-PCR)
- Mtpap (mitochondrial poly(A) polymerase): (TS28, RT-PCR)

Identifier: EMAPA:35949
Parent terms: part of embryo; part of mouse
Child terms with annotated genes: heart (6149); lung (6311); liver (6043); brain (11319); metanephros (7588); skin (4653); ovary (4814); testis (6597); gland (7352); sensory organ (8529); trunk organ (1)
